MCOLN1 (Homo sapiens): relations recorded in curated interaction databases

MCOLN1 interacts with APPBP2 (IntAct/BioGRID) [PMID 32296183]; CCR6 (BioGRID) [PMID 33961781]; CLEC2B (BioGRID) [PMID 33961781]; CSGALNACT2 (IntAct/BioGRID) [PMID 28514442, 33961781]; EDEM1 (BioGRID) [PMID 32423001]; GPR35 (IntAct/BioGRID) [PMID 28298427]; ILRUN (BioGRID) [PMID 35271311]; LY6D (BioGRID) [PMID 33961781]; MCOLN2 (BioGRID) [PMID 33961781, 35271311]; MCOLN3 (IntAct/BioGRID) [PMID 26186194, 28514442, 33961781]; OCRL (DIP) [PMID 27398910]; SEC22A (IntAct/BioGRID) [PMID 32296183]; SLC35E1 (IntAct/BioGRID/HPRD) [PMID 16169070]; SPPL2B (BioGRID) [PMID 33961781]; TPST2 (BioGRID) [PMID 33961781]; TRIM27 (IntAct/BioGRID/HPRD) [PMID 16169070]; VDAC2 (BioGRID) [PMID 31536960].